Saethre-Chotzen Syndrome
Homo sapiens, Enrichr library DisGeNET

Set type: genes associated with a disease
Resource: https://www.disgenet.org

Genes (21):
BGLAP, CASP2, CASP3, CASP9, CBLL2, FGFR2, FGFR3, GLI3, HAND2, IBSP, MSX2, MUL1, NEUROD1, PIK3CA, PIK3CB, PIK3CD, PIK3CG, PRKN, RUNX2, TCF12, TWIST1
